# ZILEUTON

Organism: Homo sapiens
Source: DSigDB
Evidence: approved drug, PubChem bioassay activity

Targets (11):
- ALOX5 (arachidonate 5-lipoxygenase): IC50 0.3 uM; IC50 0.4 uM; IC50 0.41 uM; IC50 0.5 uM
- ALOX5AP (arachidonate 5-lipoxygenase activating protein): IC50 2.2 uM; IC50 4.2 uM
- CYP2C19 (cytochrome P450 family 2 subfamily C member 19)
- CYP2C9 (cytochrome P450 family 2 subfamily C member 9)
- CYP2D6 (cytochrome P450 family 2 subfamily D member 6 (gene/pseudogene))
- CYP3A4 (cytochrome P450 family 3 subfamily A member 4)
- EPHX2 (epoxide hydrolase 2): IC50 0.591 uM
- LTB4R (leukotriene B4 receptor): IC50 0.42 uM
- MMP12 (matrix metallopeptidase 12)
- MMP2 (matrix metallopeptidase 2)
- PPARG (peroxisome proliferator activated receptor gamma): Ratio Potency (uM) 10.5495 uM
